dilated cardiomyopathy 1BB
Mus musculus, Alliance of Genome Resources disease annotations

A dilated cardiomyopathy that has material basis in mutation the DSG2 gene on chromosome 18q12.1.

Identifier: DOID:0110458
Synonyms: CMD1BB; familial isolated dilated cardiomyopathy
Parent terms: is a monogenic disease; is a dilated cardiomyopathy
Evidence codes: IEA electronic annotation

Associated genes (1):
- Dsg2 (desmoglein 2): implicated via orthology, IEA based on DSG2 (Hsa)
